# epithelial cell development

Organism: Rattus norvegicus
Source: Gene Ontology annotations
Aspect: biological process
Evidence codes: IMP mutant phenotype; ISO sequence orthology

The process whose specific outcome is the progression of an epithelial cell over time, from its formation to the mature structure. An epithelial cell is a cell usually found in a two-dimensional sheet with a free surface.

Genes annotated directly (3):
- Stx2 (syntaxin 2): involved in, ISO
- Cxcr4 (C-X-C motif chemokine receptor 4): involved in, IMP PMID:15358596
- Pax6 (paired box 6): involved in, IMP PMID:19393751

Genes annotated directly: acts upstream of or within, ISO (11):
- Adamtsl4 (ADAMTS-like 4)
- B4galt1 (beta-1,4-galactosyltransferase 1)
- E2f4 (E2F transcription factor 4)
- Esr1 (estrogen receptor 1)
- Hydin (Hydin, axonemal central pair apparatus protein)
- Muc2 (mucin 2, oligomeric mucus/gel-forming)
- Onecut1 (one cut homeobox 1)
- Onecut2 (one cut homeobox 2)
- Slc4a5 (solute carrier family 4 member 5)
- Slc9a4 (solute carrier family 9 member A4)
- Tp63 (tumor protein p63)

Further genes annotated to more specific terms (224):
Abca12 Abcb1b Abi2 Acta2 Adam7 Adrm1 Afdn Agt Akap9 Akr1b1 Amotl2 Ampd2 Ar Arhgef26 Arid4a Arid4b Asxl1 Atf4 Atrx Axdnd1 Bcl11b Bfsp1 Bfsp2 Bmp4 Bmp5
Bmp6 C1galt1 Ccdc88c Ccm2 Cdh1 Cdh2 Cdh5 Cdk6 Cdkn1a Cdsn Cgn Cldn1 Cldn3 Cldn5 Clic4 Cnmd Col12a1 Col18a1 Cryaa Crygb Cst3 Cul3 Dact2 Dicer1 Dll1
Dmd Dmrt1 Dnase1l2 Dsp Epb41l5 Epha2 Esr2 Exph5 Ezr F11r F2rl1 Fasn Fat1 Fem1b Fer Fgfr2 Fgfr3 Flna Flnb Fndc3a Fosl2 Foxa1 Foxc2 Foxj1 Foxp3
Frmd6 Frs2 Fshr Gata1 Gja1 Gpat4 Gpr4 Gpx1 Grhl2 Hapln2 Heg1 Hif1a Hoxa13 Hoxa5 Hoxb13 Hpse Hrh2 Hsd17b4 Icam1 Id1 Ift22 Ift27 Ift74 Ift88 Ihh
Il6st Insm1 Itgb1 Jag1 Jmjd1c Kcne1 Kctd10 Kdf1 Klf5 Krt10 Krt2 Lamb2 Luzp1 Magi1 Magi2 Map3k1 Map7 Marveld2 Met Mir203 Mir205 Mir214 Mir375 Mir503 Mir503-2
Mir541 Mir7-1 Mir7-2 Mir874 Msn Myadm Myd88 Myo1e Nkx2-2 Nkx3-2 Nkx6-1 Notch1 Notch2 Notch4 Nphs2 Nr5a2 Ntrk1 Nup210l Palld Pard3 Pde2a Pde4d Pdgfb Pdpk1 Pecam1
Pgr Pkhd1 Plec Plod3 Podxl Pof1b Ppp1r16a Ppp1r16b Prdm1 Prox1 Prox2 Psap Ptprs Rab13 Rab25 Rac1 Rap1a Rap1b Rap2c Rapgef1 Rapgef2 Rapgef3 Rara Rarb Rarg
Rdx Rfx3 Rilpl1 Rilpl2 Rnase10 Robo4 Rock1 Ros1 Sdc1 Sfn Sgms1 Shroom3 Si Sidt2 Sipa1l3 Six3 Smarca4 Smo Sox18 Sox3 Sox8 Sox9 Spdef Spint2 Src
St14 Stc1 Tbc1d20 Tfap2a Tfap2c Tfcp2l1 Tgfb1 Tigar Tjp1 Tjp2 Tmem79 Tmigd1 Tmod1 Tnmd Tyms Ubiad1 Vezf1 Vim Vsig1 Wnt5a Wt1 Xbp1 Yap1 Yipf6

Identifier: GO:0002064
Parent terms: is a cell development; part of epithelial cell differentiation
Child terms with annotated genes: endothelial cell development (61); columnar/cuboidal epithelial cell development (28); epithelial cell maturation (21); pancreatic A cell development (1); type B pancreatic cell development (19); keratinocyte development (19); epithelial cell morphogenesis (51); Sertoli cell development (29); lens fiber cell development (16); glomerular mesangial cell development (5); glomerular epithelial cell development (11)
